Relations of Homo sapiens RPL21 in curated interaction databases, through Pathway Commons

RPL21 interacts with AAR2 (BioGRID) [PMID 28515276]; ABCE1 (BioGRID) [PMID 25659154]; ACE2 (BioGRID) [PMID 36057605]; ACTC1 (BioGRID) [PMID 30890647]; ADAR (BioGRID) [PMID 32433965]; ADARB1 (BioGRID) [PMID 33961781]; AGO1 (IntAct) [PMID 17932509]; AGO2 (IntAct) [PMID 17932509]; AIMP1 (BioGRID) [PMID 22863883]; ANLN (BioGRID) [PMID 31586073]; API5 (BioGRID) [PMID 27684187]; ARAF (BioGRID) [PMID 29777862]; ARIH2 (BioGRID) [PMID 31253590]; ARPC1B (BioGRID) [PMID 36380368]; ARRB2 (IntAct/BioGRID) [PMID 17620599]; ATG13 (BioGRID) [PMID 35271311]; AURKB (BioGRID) [PMID 31586073]; BAG1 (BioGRID) [PMID 34428256]; BAP1 (BioGRID) [PMID 35446349]; BICD1 (BioGRID) [PMID 28718761]; BIRC3 (BioGRID) [PMID 30948266]; BMI1 (IntAct) [PMID 34316702]; BMP4 (BioGRID) [PMID 27684187]; BRCA1 (BioGRID) [PMID 25184681, 26831064]; BRD4 (BioGRID) [PMID 30554943].
RPL21 interacts with BTF3 (BioGRID) [PMID 33644029]; BTRC (BioGRID) [PMID 36199071]; CALU (BioGRID) [PMID 22939629]; CAND1 (BioGRID) [PMID 21145461]; CAPRIN1 (BioGRID) [PMID 35271311]; CAPZB (BioGRID) [PMID 35271311]; CAVIN1 (IntAct/BioGRID) [PMID 30021884]; CAVIN3 (BioGRID) [PMID 22939629]; CDH2 (BioGRID) [PMID 22939629]; CDK7 (BioGRID) [PMID 36042349]; CDK9 (BioGRID) [PMID 26209609]; CENPE (IntAct/BioGRID) [PMID 30021884]; CEP135 (IntAct) [PMID 35709258]; CEP250 (BioGRID) [PMID 23443559]; CEP63 (IntAct) [PMID 35709258]; CEP76 (BioGRID) [PMID 23443559]; CFTR (IntAct/BioGRID) [PMID 26618866, 29924966, 36012204]; CHD3 (BioGRID) [PMID 28977666]; CHD4 (BioGRID) [PMID 28977666]; CHMP4C (BioGRID) [PMID 31586073]; CIT (BioGRID) [PMID 31586073]; CMTR1 (BioGRID) [PMID 30320910]; COPS5 (BioGRID) [PMID 21145461]; CSNK2A1 (BioGRID) [PMID 35271311]; CSNK2A2 (BioGRID) [PMID 35271311].
RPL21 interacts with CTBP1 (IntAct) [PMID 31041561]; CTCF (BioGRID) [PMID 35271311]; CTNNB1 (IntAct) [PMID 20195357]; CUL1 (BioGRID) [PMID 21145461]; CUL2 (BioGRID) [PMID 21145461]; CUL3 (BioGRID) [PMID 21145461, 35563538]; CUL4B (BioGRID) [PMID 21145461, 28225217]; CUL5 (BioGRID) [PMID 21145461]; CUL7 (BioGRID) [PMID 24711643]; CYLD (BioGRID) [PMID 27591049]; DARS1 (BioGRID) [PMID 22863883]; DDRGK1 (BioGRID) [PMID 32807901]; DDX21 (BioGRID) [PMID 35271311]; DDX6 (BioGRID) [PMID 35271311]; DIMT1 (BioGRID) [PMID 27684187]; DLG5 (IntAct/BioGRID) [PMID 30021884]; DNAH6 (IntAct/BioGRID) [PMID 30021884]; DNAJC1 (BioGRID) [PMID 33957083]; DNAJC2 (BioGRID) [PMID 33957083, 35271311]; DOT1L (BioGRID) [PMID 35850772]; DRG1 (BioGRID) [PMID 35271311]; DUX4 (IntAct/BioGRID) [PMID 26816005]; E2F1 (IntAct) [PMID 34591642]; E2F4 (BioGRID) [PMID 35253629]; ECT2 (BioGRID) [PMID 31586073].
RPL21 interacts with EEF1A1 (BioGRID) [PMID 22939629]; EEF1D (IntAct) [PMID 20195357]; EEF1E1 (BioGRID) [PMID 22863883]; EEF2 (BioGRID) [PMID 22939629]; EFTUD2 (BioGRID) [PMID 28515276]; EID1 (BioGRID) [PMID 26631746]; EIF2S3 (BioGRID) [PMID 35271311]; EIF3B (BioGRID) [PMID 35271311]; EIF3E (IntAct/BioGRID) [PMID 26496610]; EIF4A3 (BioGRID) [PMID 23084401]; EIF5 (BioGRID) [PMID 35271311]; ELOVL5 (BioGRID) [PMID 34079125]; EMC9 (BioGRID) [PMID 35271311]; ENY2 (BioGRID) [PMID 35271311]; EPHA1 (IntAct/BioGRID) [PMID 35384245]; ESR1 (IntAct/BioGRID) [PMID 21182205]; EXOSC7 (BioGRID) [PMID 34133714]; FANCD2 (BioGRID) [PMID 31180492]; FAU (IntAct) [PMID 25901680, 29143818]; FBP1 (BioGRID) [PMID 32041737]; FBXO7 (BioGRID) [PMID 27503909]; FBXW7 (BioGRID) [PMID 33658012]; FN1 (IntAct/BioGRID) [PMID 19738201]; FOSL2 (IntAct/BioGRID) [PMID 26496610]; FOXA1 (BioGRID) [PMID 30572598].
RPL21 interacts with FZR1 (BioGRID) [PMID 33306668]; G3BP1 (BioGRID) [PMID 35271311]; G3BP2 (BioGRID) [PMID 35271311]; GABARAP (IntAct) [PMID 20562859]; GABARAPL1 (IntAct) [PMID 20562859]; GABARAPL2 (IntAct) [PMID 20562859]; GLI1 (IntAct/BioGRID) [PMID 25609649]; GRB2 (IntAct) [PMID 12577067]; GRWD1 (BioGRID) [PMID 29991511]; GSK3A (BioGRID) [PMID 27684187]; GSPT1 (BioGRID) [PMID 35271311]; H4C1 (BioGRID) [PMID 30804502]; H4C11 (BioGRID) [PMID 30804502]; H4C12 (BioGRID) [PMID 30804502]; H4C13 (BioGRID) [PMID 30804502]; H4C14 (BioGRID) [PMID 30804502]; H4C15 (BioGRID) [PMID 30804502]; H4C16 (BioGRID) [PMID 30804502]; H4C2 (BioGRID) [PMID 30804502]; H4C3 (BioGRID) [PMID 30804502]; H4C4 (BioGRID) [PMID 30804502]; H4C5 (BioGRID) [PMID 30804502]; H4C6 (BioGRID) [PMID 30804502]; H4C8 (BioGRID) [PMID 30804502]; H4C9 (BioGRID) [PMID 30804502].
RPL21 interacts with HDAC6 (BioGRID) [PMID 26643866, 35676659]; HDLBP (BioGRID) [PMID 36244648]; HEXIM1 (BioGRID) [PMID 29845934]; HMGB1 (IntAct/BioGRID) [PMID 29721183]; HMGB2 (BioGRID) [PMID 35271311]; HNRNPA1 (IntAct/HPRD) [PMID 16169070]; HNRNPU (IntAct/BioGRID) [PMID 26496610]; HSPA5 (BioGRID) [PMID 36042349]; HSPA8 (BioGRID) [PMID 32687490]; HTRA4 (IntAct/BioGRID) [PMID 31470122]; IGF2BP3 (BioGRID) [PMID 35031058]; ILF2 (BioGRID) [PMID 22939629]; ILF3 (BioGRID) [PMID 22939629, 33961781, 35271311]; INO80B (BioGRID) [PMID 28561026]; ITFG1 (BioGRID) [PMID 25437307]; ITGA4 (BioGRID) [PMID 22623428]; JUN (IntAct) [PMID 25609649]; JUP (BioGRID) [PMID 22939629]; KARS1 (BioGRID) [PMID 22863883]; KBTBD4 (BioGRID) [PMID 33417871]; KIF14 (BioGRID) [PMID 31586073]; KIF20A (BioGRID) [PMID 31586073]; KIF23 (BioGRID) [PMID 31586073]; KRAS (BioGRID) [PMID 27684187]; L1TD1 (IntAct) [PMID 25702638].
RPL21 interacts with LARP7 (BioGRID) [PMID 29845934]; LGALS9 (BioGRID) [PMID 31995728]; LIN28A (IntAct) [PMID 34816099]; LRRC59 (BioGRID) [PMID 32788342]; LRRK2 (IntAct) [PMID 24725412, 31046837]; LYAR (BioGRID) [PMID 17353931]; MAGEB2 (BioGRID) [PMID 17353931]; MAGOH (IntAct/BioGRID) [PMID 23084401]; MAP1LC3A (IntAct) [PMID 20562859]; MAP1LC3B (IntAct) [PMID 20562859]; MAP2K3 (BioGRID) [PMID 27684187]; MAP3K14 (IntAct/BioGRID) [PMID 31980649]; MAPT (IntAct) [PMID 26269332, 35063084]; MBNL1 (BioGRID) [PMID 34133714]; MEN1 (BioGRID) [PMID 35850772]; MEPCE (BioGRID) [PMID 29845934]; METAP2 (BioGRID) [PMID 35271311]; METTL14 (BioGRID) [PMID 36597993]; MINDY4 (BioGRID) [PMID 29795372]; MST1R (IntAct/BioGRID) [PMID 35384245]; MTMR2 (BioGRID) [PMID 28675297]; MYC (BioGRID) [PMID 29467282, 35013218, 36424410]; MYCN (BioGRID) [PMID 35013218]; NAA40 (BioGRID) [PMID 33916271]; NCAPD3 (IntAct) [PMID 29028794].
RPL21 interacts with NCAPH (BioGRID) [PMID 35271311]; NCL (BioGRID) [PMID 22939629, 27049334]; NDN (BioGRID) [PMID 32529326]; NEDD8 (IntAct) [PMID 18274552]; NEK4 (IntAct/BioGRID) [PMID 25798074]; NFX1 (BioGRID) [PMID 31059266]; NLRP7 (BioGRID) [PMID 33838681]; NOP56 (BioGRID) [PMID 12777385]; NPM1 (IntAct/BioGRID) [PMID 26496610]; NR2C2 (BioGRID) [PMID 30463901]; NR2F6 (IntAct) [PMID 20195357]; PA2G4 (IntAct/BioGRID) [PMID 15064750, 33479117]; PAFAH1B1 (BioGRID) [PMID 37689310]; PAGE4 (BioGRID) [PMID 32698014]; PAK4 (IntAct) [PMID 29100370]; PAN2 (BioGRID) [PMID 23398456]; PDZD8 (BioGRID) [PMID 35271311]; PHB1 (BioGRID) [PMID 27025967]; PIAS1 (BioGRID) [PMID 34537242]; PIH1D1 (BioGRID) [PMID 28515276]; PIM2 (IntAct/HPRD) [PMID 16169070]; PINK1 (BioGRID) [PMID 31300519]; PPP1CC (BioGRID) [PMID 30344098]; PPP2R2B (IntAct) [PMID 19156129]; PPT2 (BioGRID) [PMID 22939629].
RPL21 interacts with PRC1 (BioGRID) [PMID 31586073]; PRKAB2 (IntAct) [PMID 24625528]; PRKN (BioGRID) [PMID 32929329, 35256949, 35509820]; PRKRA (BioGRID) [PMID 33961781]; PRPF8 (BioGRID) [PMID 28515276]; PSPC1 (BioGRID) [PMID 35271311]; PSTPIP1 (BioGRID) [PMID 17353931]; PTEN (BioGRID) [PMID 31685992]; PTGES3 (BioGRID) [PMID 22939629]; PTPN14 (IntAct) [PMID 22810586]; PTPN6 (IntAct/BioGRID) [PMID 28675297, 31980649]; PXN (BIND) [PMID 15163412]; RAB5A (IntAct/BioGRID) [PMID 31980649]; RACK1 (IntAct/BioGRID) [PMID 22939629, 25901680, 29143818, 35271311]; RAF1 (BioGRID) [PMID 36244648]; RANBP9 (BioGRID) [PMID 35833506]; RARA (BioGRID) [PMID 26496610]; RB1CC1 (BioGRID) [PMID 34226595]; RBM39 (BioGRID) [PMID 28302793]; RBM42 (BioGRID) [PMID 35271311]; RBM8A (BioGRID) [PMID 35271311]; RBX1 (BioGRID) [PMID 30349055]; RC3H1 (BioGRID) [PMID 30209976]; RC3H2 (BioGRID) [PMID 30209976]; RECQL4 (BioGRID) [PMID 29229926, 34921745].
RPL21 interacts with REST (BioGRID) [PMID 27976729]; RIN3 (BioGRID) [PMID 32552912]; RIOK1 (BioGRID) [PMID 21081503]; RNF113A (BioGRID) [PMID 35819319]; RNF2 (BioGRID) [PMID 24457600]; RNF4 (BioGRID) [PMID 29180619]; RPL10 (BioGRID) [PMID 22939629, 26344197]; RPL10A (IntAct/BioGRID) [PMID 22939629, 25901680, 26344197, 29143818]; RPL10L (IntAct/BioGRID) [PMID 22939629, 25901680, 29143818, 33479117]; RPL11 (IntAct/BioGRID) [PMID 22939629, 25901680, 26344197, 29143818, 33479117, 35271311]; RPL12 (BioGRID) [PMID 22939629, 26344197]; RPL13 (IntAct/BioGRID) [PMID 22863883, 22939629, 25901680, 26344197, 29143818, 33479117]; RPL13A (IntAct/BioGRID) [PMID 25901680, 26344197, 29143818, 33479117]; RPL14 (IntAct/BioGRID) [PMID 22939629, 25901680, 26344197, 29143818, 33479117]; RPL15 (IntAct/BioGRID) [PMID 22863883, 22939629, 25901680, 26344197, 29143818, 33479117]; RPL17 (IntAct/BioGRID) [PMID 22863883, 22939629, 25901680, 29143818, 33479117]; RPL18 (IntAct/BioGRID) [PMID 22939629, 25901680, 26344197, 29143818, 33479117]; RPL18A (IntAct/BioGRID) [PMID 22939629, 25901680, 26344197, 29143818, 33479117]; RPL19 (IntAct/BioGRID) [PMID 22939629, 25901680, 26344197, 29143818, 33479117, 35271311]; RPL22 (IntAct/BioGRID) [PMID 22939629, 25901680, 26344197, 29143818, 33479117]; RPL23 (IntAct/BioGRID) [PMID 22939629, 25901680, 26344197, 29143818]; RPL23A (IntAct/BioGRID) [PMID 22863883, 22939629, 25901680, 26344197, 29143818, 33479117]; RPL24 (IntAct/BioGRID) [PMID 22939629, 25901680, 26344197, 29143818, 33479117]; RPL26 (IntAct/BioGRID) [PMID 22863883, 25901680, 26344197, 29143818, 33479117]; RPL26L1 (BioGRID) [PMID 26344197].
RPL21 interacts with RPL27 (IntAct/BioGRID) [PMID 25901680, 26344197, 29143818, 33479117]; RPL27A (IntAct/BioGRID) [PMID 25901680, 26344197, 29143818, 33479117]; RPL28 (IntAct/BioGRID) [PMID 25901680, 26344197, 29143818, 33479117]; RPL29 (IntAct/BioGRID) [PMID 22939629, 25901680, 29143818, 33479117]; RPL3 (IntAct/BioGRID) [PMID 22939629, 25901680, 26344197, 29143818, 33479117]; RPL30 (IntAct/BioGRID) [PMID 22939629, 25901680, 26344197, 29143818, 33479117]; RPL31 (IntAct/BioGRID) [PMID 22939629, 25901680, 26344197, 29143818]; RPL32 (IntAct/BioGRID) [PMID 22939629, 25901680, 26344197, 29143818, 33479117]; RPL34 (IntAct/BioGRID) [PMID 25901680, 26344197, 29143818, 33479117]; RPL35 (IntAct/BioGRID) [PMID 25901680, 26344197, 29143818, 33479117]; RPL35A (IntAct/BioGRID) [PMID 25901680, 26344197, 29143818, 33479117]; RPL36 (IntAct/BioGRID) [PMID 22863883, 22939629, 25901680, 26344197, 29143818, 33479117]; RPL36A (IntAct) [PMID 25901680, 29143818, 33479117]; RPL37 (IntAct) [PMID 25901680, 29143818, 33479117]; RPL37A (IntAct/BioGRID) [PMID 22939629, 25901680, 26344197, 29143818, 33479117]; RPL38 (IntAct/BioGRID) [PMID 22939629, 25901680, 26344197, 29143818, 33479117]; RPL39 (IntAct) [PMID 25901680, 29143818, 33479117]; RPL3L (BioGRID) [PMID 26344197]; RPL4 (IntAct/BioGRID) [PMID 22939629, 25901680, 26344197, 29143818, 33479117, 35271311]; RPL41 (IntAct) [PMID 25901680, 29143818]; RPL5 (IntAct/BioGRID) [PMID 22939629, 25901680, 26344197, 29143818, 33479117, 35271311]; RPL6 (IntAct/BioGRID) [PMID 22939629, 25901680, 26344197, 29143818, 33479117]; RPL7 (IntAct/BioGRID) [PMID 22939629, 25901680, 26344197, 29143818, 33479117]; RPL7A (IntAct/BioGRID) [PMID 22863883, 22939629, 25901680, 26344197, 29143818, 33479117]; RPL8 (IntAct/BioGRID) [PMID 22939629, 25901680, 26344197, 29143818, 33479117].
RPL21 interacts with RPL9 (IntAct/BioGRID) [PMID 22939629, 25901680, 26344197, 29143818, 33479117]; RPL9P7 (IntAct/BioGRID) [PMID 22939629, 25901680, 26344197, 29143818, 33479117]; RPL9P8 (IntAct/BioGRID) [PMID 22939629, 25901680, 26344197, 29143818, 33479117]; RPLP0 (BioGRID) [PMID 22863883, 22939629, 26344197]; RPLP0P6 (BioGRID) [PMID 22939629]; RPLP1 (BioGRID) [PMID 26344197]; RPLP2 (BioGRID) [PMID 26344197]; RPS10 (IntAct/BioGRID) [PMID 25901680, 26344197, 29143818]; RPS10P5 (BioGRID) [PMID 22939629]; RPS11 (IntAct/BioGRID) [PMID 22939629, 25901680, 26344197, 29143818]; RPS12 (IntAct/BioGRID) [PMID 22939629, 26344197, 29143818]; RPS13 (IntAct/BioGRID) [PMID 22939629, 25901680, 26344197, 29143818]; RPS14 (IntAct/BioGRID) [PMID 25901680, 26344197, 29143818]; RPS15 (IntAct/BioGRID) [PMID 22939629, 25901680, 26344197, 29143818]; RPS15A (IntAct/BioGRID) [PMID 22939629, 25901680, 26344197, 29143818]; RPS16 (IntAct/BioGRID) [PMID 22939629, 25901680, 26344197, 29143818, 35271311]; RPS17 (IntAct/BioGRID) [PMID 22939629, 25901680, 29143818]; RPS18 (IntAct/BioGRID) [PMID 25901680, 26344197, 29143818]; RPS19 (IntAct/BioGRID) [PMID 22939629, 25901680, 26344197, 29143818]; RPS2 (IntAct/BioGRID) [PMID 22939629, 25901680, 26344197, 29143818]; RPS20 (IntAct/BioGRID) [PMID 22939629, 25901680, 26344197, 29143818]; RPS21 (IntAct/BioGRID) [PMID 22939629, 25901680, 29143818]; RPS23 (IntAct/BioGRID) [PMID 22939629, 25901680, 26344197, 29143818]; RPS24 (IntAct/BioGRID) [PMID 22939629, 25901680, 29143818]; RPS25 (IntAct/BioGRID) [PMID 22939629, 25901680, 26344197, 29143818].
RPL21 interacts with RPS26 (IntAct/BioGRID) [PMID 22939629, 25901680, 26344197, 29143818]; RPS27 (IntAct/BioGRID) [PMID 25901680, 26344197, 29143818]; RPS27A (IntAct/BioGRID) [PMID 22939629, 25901680, 29143818]; RPS27L (BioGRID) [PMID 22939629]; RPS28 (IntAct/BioGRID) [PMID 22939629, 25901680, 29143818]; RPS29 (IntAct) [PMID 25901680, 29143818]; RPS3 (IntAct/BioGRID) [PMID 22939629, 25901680, 26344197, 29143818]; RPS3A (IntAct/BioGRID) [PMID 22939629, 25901680, 26344197, 29143818]; RPS4X (IntAct/BioGRID) [PMID 22939629, 25901680, 26344197, 29143818]; RPS5 (IntAct/BioGRID) [PMID 22939629, 25901680, 26344197, 29143818]; RPS6 (IntAct/BioGRID) [PMID 22939629, 25901680, 26344197, 29143818]; RPS6KB2 (BioGRID) [PMID 30320934]; RPS7 (IntAct/BioGRID) [PMID 25901680, 26344197, 29143818]; RPS8 (IntAct/BioGRID) [PMID 22939629, 25901680, 26344197, 29143818]; RPS9 (IntAct/BioGRID) [PMID 22939629, 25901680, 26344197, 29143818]; RPSA (IntAct/BioGRID) [PMID 22939629, 25901680, 26344197, 29143818]; RRP1B (IntAct) [PMID 20926688]; RTCA (BioGRID) [PMID 17353931]; SAXO4 (IntAct/BioGRID) [PMID 30021884]; SEC61B (BioGRID) [PMID 35271311]; SIRT7 (BioGRID) [PMID 22586326]; SLC25A5 (BioGRID) [PMID 22939629]; SNAI1 (BioGRID) [PMID 29331416]; SNRNP70 (BioGRID) [PMID 29802200]; SOD2 (IntAct) [PMID 20195357].
RPL21 interacts with SPRTN (BioGRID) [PMID 33567341]; SRP19 (BioGRID) [PMID 35271311]; SRP68 (BioGRID) [PMID 35271311]; SRP72 (BioGRID) [PMID 35271311]; SRP9 (BioGRID) [PMID 35271311]; SRSF5 (BioGRID) [PMID 33961781]; SSB (BioGRID) [PMID 35271311]; STAU1 (IntAct/BioGRID) [PMID 15303970, 30948266, 36232890]; STIP1 (BioGRID) [PMID 33239621]; TARDBP (BioGRID) [PMID 20020773]; TFCP2 (BioGRID) [PMID 31501420]; TIPARP (BioGRID) [PMID 35439318]; TLE2 (BioGRID) [PMID 37689310]; TOP2A (BioGRID) [PMID 35271311]; TP53 (BioGRID) [PMID 23443559]; TPT1 (BioGRID) [PMID 35271311]; TRIM25 (BioGRID) [PMID 29117863]; TRIM28 (BioGRID) [PMID 29955894]; TRIM31 (BioGRID) [PMID 34650049]; TRIM33 (BioGRID) [PMID 36261009]; TRIM67 (BioGRID) [PMID 36215168]; TUBB7P (BioGRID) [PMID 22939629]; TUBG1 (BioGRID) [PMID 23443559]; TUBGCP4 (BioGRID) [PMID 23443559]; UBA52 (IntAct) [PMID 25901680, 29143818, 33479117].
RPL21 interacts with UBE3A (IntAct/BioGRID) [PMID 22645313, 29426014]; UBL4A (BioGRID) [PMID 23246001]; UFL1 (BioGRID) [PMID 32807901]; VCAM1 (IntAct/BioGRID) [PMID 19738201, 22623428]; VHL (BioGRID) [PMID 22234250]; VRK1 (BioGRID) [PMID 28927264]; VRK3 (BioGRID) [PMID 28927264]; WWP2 (BioGRID) [PMID 31048545]; XPC (IntAct) [PMID 34591642]; XPO1 (BioGRID) [PMID 26673895]; YAP1 (BioGRID) [PMID 25796446, 31501420]; YWHAQ (BioGRID) [PMID 17353931]; ZC3H18 (IntAct/BioGRID) [PMID 29298432]; ZC3HAV1 (BioGRID) [PMID 33961781]; ZNF48 (BioGRID) [PMID 33961781]; ZNF746 (BioGRID) [PMID 25315684]; ZRANB1 (BioGRID) [PMID 35944360].
RPL21 is in a complex with ACTA2 (CORUM) [PMID 12777385]; ACTG2 (CORUM) [PMID 12777385]; BRIX1 (CORUM) [PMID 12777385]; DDX21 (CORUM) [PMID 12777385]; DHX9 (CORUM) [PMID 12777385]; DICER1 (CORUM) [PMID 17507929]; EBNA1BP2 (CORUM) [PMID 12777385]; EEF1A1 (CORUM) [PMID 12777385]; EEF2 (CORUM) [PMID 12777385]; EIF6 (CORUM) [PMID 17507929]; FAU (CORUM) [PMID 14681386]; FBL (CORUM) [PMID 12777385]; GNL3 (CORUM) [PMID 12777385]; H1-10 (CORUM) [PMID 12777385]; H1-3 (CORUM) [PMID 12777385]; H2BC14 (CORUM) [PMID 12777385]; HNRNPA1 (CORUM) [PMID 12777385]; HNRNPM (CORUM) [PMID 12777385]; HNRNPU (CORUM) [PMID 12777385]; IGF2BP1 (CORUM) [PMID 12777385]; ILF2 (CORUM) [PMID 12777385]; ILF3 (CORUM) [PMID 12777385]; LUC7L2 (CORUM) [PMID 12777385]; LYAR (CORUM) [PMID 12777385]; MOV10 (CORUM) [PMID 17507929].
RPL21 is in a complex with MYBBP1A (CORUM) [PMID 12777385]; NAP1L1 (CORUM) [PMID 12777385]; NCL (CORUM) [PMID 12777385]; NOLC1 (CORUM) [PMID 12777385]; NOP56 (CORUM) [PMID 12777385]; NOP58 (CORUM) [PMID 12777385]; NPM1 (CORUM) [PMID 12777385]; PWP1 (CORUM) [PMID 12777385]; RBM28 (CORUM) [PMID 12777385]; RNA28S5 (IntAct) [PMID 14681455, 25901680, 26684695, 30075139, 34081545, 36517592]; RNA5-8S5 (IntAct) [PMID 14681455, 25901680, 26684695, 30075139, 34081545, 36517592]; RNA5S17 (IntAct) [PMID 14681455, 25901680, 26684695, 30075139, 34081545, 36517592]; RPL10 (IntAct/CORUM) [PMID 12777385, 14681386, 14681455, 25901680, 26684695, 30075139 and 2 more]; RPL10A (IntAct/CORUM) [PMID 12777385, 14681386, 14681455, 17507929, 25901680, 26684695 and 3 more]; RPL10L (IntAct) [PMID 14681455, 25901680, 30075139]; RPL11 (IntAct/CORUM) [PMID 12777385, 14681386, 14681455, 17507929, 25901680, 26684695 and 3 more]; RPL12 (IntAct/CORUM) [PMID 12777385, 14681386, 14681455, 17507929, 25901680, 26684695 and 3 more]; RPL13 (IntAct/CORUM) [PMID 12777385, 14681386, 14681455, 17507929, 25901680, 26684695 and 3 more]; RPL13A (IntAct/CORUM) [PMID 12777385, 14681386, 14681455, 25901680, 26684695, 30075139 and 2 more]; RPL14 (IntAct/CORUM) [PMID 12777385, 14681386, 14681455, 17507929, 25901680, 26684695 and 3 more]; RPL15 (IntAct/CORUM) [PMID 12777385, 14681386, 14681455, 17507929, 25901680, 26684695 and 3 more]; RPL17 (IntAct/CORUM) [PMID 12777385, 14681386, 14681455, 25901680, 26684695, 30075139 and 2 more]; RPL18 (IntAct/CORUM) [PMID 12777385, 14681386, 14681455, 25901680, 26684695, 30075139 and 2 more]; RPL18A (IntAct/CORUM) [PMID 12777385, 14681386, 14681455, 17507929, 25901680, 26684695 and 3 more]; RPL19 (IntAct/CORUM) [PMID 12777385, 14681386, 14681455, 17507929, 25901680, 26684695 and 3 more].
RPL21 is in a complex with RPL22 (CORUM) [PMID 12777385, 14681386]; RPL23 (IntAct/CORUM) [PMID 12777385, 14681386, 14681455, 25901680, 26684695, 30075139 and 2 more]; RPL23A (IntAct/CORUM) [PMID 12777385, 14681386, 14681455, 25901680, 26684695, 30075139 and 2 more]; RPL24 (IntAct/CORUM) [PMID 12777385, 14681386, 14681455, 25901680, 26684695, 30075139 and 2 more]; RPL26 (CORUM) [PMID 12777385, 14681386]; RPL27 (IntAct/CORUM) [PMID 12777385, 14681386, 14681455, 17507929, 25901680, 26684695 and 3 more]; RPL27A (IntAct/CORUM) [PMID 12777385, 14681386, 14681455, 25901680, 26684695, 30075139 and 2 more]; RPL28 (IntAct/CORUM) [PMID 12777385, 14681386, 14681455, 17507929, 25901680, 26684695 and 3 more]; RPL29 (IntAct/CORUM) [PMID 12777385, 14681386, 14681455, 25901680, 26684695, 30075139 and 2 more]; RPL3 (IntAct/CORUM) [PMID 12777385, 14681386, 14681455, 25901680, 30075139]; RPL30 (IntAct/CORUM) [PMID 12777385, 14681386, 14681455, 17507929, 25901680, 26684695 and 3 more]; RPL31 (IntAct/CORUM) [PMID 12777385, 14681386, 14681455, 25901680, 26684695, 30075139 and 2 more]; RPL32 (IntAct/CORUM) [PMID 12777385, 14681386, 14681455, 17507929, 25901680, 26684695 and 3 more]; RPL34 (IntAct/CORUM) [PMID 14681386, 14681455, 17507929, 25901680, 26684695, 30075139 and 2 more]; RPL35 (IntAct/CORUM) [PMID 12777385, 14681386, 14681455, 25901680, 26684695, 30075139 and 2 more]; RPL35A (IntAct/CORUM) [PMID 12777385, 14681386, 14681455, 17507929, 25901680, 26684695 and 3 more]; RPL36 (IntAct/CORUM) [PMID 12777385, 14681386, 14681455, 17507929, 25901680, 26684695 and 3 more]; RPL36A (IntAct/CORUM) [PMID 12777385, 14681386, 14681455, 25901680, 26684695, 30075139 and 2 more]; RPL37 (IntAct/CORUM) [PMID 14681386, 14681455, 25901680, 26684695, 30075139, 34081545 and 1 more]; RPL37A (IntAct/CORUM) [PMID 12777385, 14681386, 14681455, 17507929, 25901680, 26684695 and 3 more]; RPL38 (IntAct/CORUM) [PMID 14681386, 14681455, 25901680, 26684695, 30075139, 34081545 and 1 more]; RPL39 (IntAct/CORUM) [PMID 12777385, 14681386, 14681455, 25901680, 26684695, 30075139 and 2 more]; RPL39L (IntAct) [PMID 14681455, 25901680, 30075139]; RPL3L (IntAct) [PMID 14681455, 25901680, 26684695, 30075139, 34081545, 36517592]; RPL4 (IntAct/CORUM) [PMID 12777385, 14681386, 14681455, 25901680, 26684695, 30075139 and 2 more].
RPL21 is in a complex with RPL41 (IntAct/CORUM) [PMID 14681386, 14681455, 25901680, 26684695, 30075139, 34081545 and 1 more]; RPL5 (IntAct/CORUM) [PMID 12777385, 14681386, 14681455, 25901680, 26684695, 30075139 and 2 more]; RPL6 (IntAct/CORUM) [PMID 12777385, 14681386, 14681455, 25901680, 26684695, 30075139 and 2 more]; RPL7 (IntAct/CORUM) [PMID 12777385, 14681386, 14681455, 17507929, 25901680, 26684695 and 3 more]; RPL7A (IntAct/CORUM) [PMID 12777385, 14681386, 14681455, 17507929, 25901680, 26684695 and 3 more]; RPL8 (IntAct/CORUM) [PMID 12777385, 14681386, 14681455, 25901680, 26684695, 30075139 and 2 more]; RPL9 (IntAct/CORUM) [PMID 12777385, 14681386, 14681455, 25901680, 26684695, 30075139 and 2 more]; RPL9P7 (IntAct/CORUM) [PMID 12777385, 14681386, 14681455, 25901680, 26684695, 30075139 and 2 more]; RPL9P8 (IntAct/CORUM) [PMID 12777385, 14681386, 14681455, 25901680, 26684695, 30075139 and 2 more]; RPLP0 (IntAct/CORUM) [PMID 12777385, 14681386, 14681455, 25901680, 26684695, 30075139 and 2 more]; RPLP1 (IntAct/CORUM) [PMID 12777385, 14681386, 14681455, 17507929, 25901680, 26684695 and 3 more]; RPLP2 (IntAct/CORUM) [PMID 12777385, 14681386, 14681455, 17507929, 25901680, 26684695 and 3 more]; RPS10 (CORUM) [PMID 14681386]; RPS11 (CORUM) [PMID 12777385, 14681386]; RPS12 (CORUM) [PMID 12777385, 14681386]; RPS13 (CORUM) [PMID 12777385, 14681386]; RPS14 (CORUM) [PMID 12777385, 14681386]; RPS15 (CORUM) [PMID 12777385, 14681386]; RPS15A (CORUM) [PMID 12777385, 14681386]; RPS16 (CORUM) [PMID 12777385, 14681386]; RPS17 (CORUM) [PMID 12777385, 14681386]; RPS18 (CORUM) [PMID 12777385, 14681386]; RPS19 (CORUM) [PMID 14681386]; RPS2 (CORUM) [PMID 12777385, 14681386]; RPS20 (CORUM) [PMID 14681386].
RPL21 is in a complex with RPS21 (CORUM) [PMID 14681386]; RPS23 (CORUM) [PMID 12777385, 14681386]; RPS24 (CORUM) [PMID 12777385, 14681386]; RPS25 (CORUM) [PMID 14681386]; RPS26 (CORUM) [PMID 14681386]; RPS27 (CORUM) [PMID 14681386]; RPS27A (CORUM) [PMID 14681386]; RPS28 (CORUM) [PMID 14681386]; RPS29 (CORUM) [PMID 12777385, 14681386]; RPS3 (CORUM) [PMID 14681386]; RPS3A (CORUM) [PMID 12777385, 14681386]; RPS4X (CORUM) [PMID 14681386]; RPS4Y1 (CORUM) [PMID 14681386]; RPS5 (CORUM) [PMID 14681386]; RPS6 (CORUM) [PMID 12777385, 14681386]; RPS7 (CORUM) [PMID 12777385, 14681386]; RPS8 (CORUM) [PMID 12777385, 14681386]; RPS9 (CORUM) [PMID 12777385, 14681386]; RPSA (CORUM) [PMID 14681386]; RSL1D1 (CORUM) [PMID 12777385]; RSL24D1 (CORUM) [PMID 17507929]; SCYL2 (CORUM) [PMID 12777385]; SLC25A5 (CORUM) [PMID 12777385]; SNU13 (CORUM) [PMID 12777385]; SRP14 (CORUM) [PMID 12777385].
RPL21 is in a complex with SRPK1 (CORUM) [PMID 12777385]; TCOF1 (CORUM) [PMID 12777385]; TOP1 (CORUM) [PMID 12777385]; TUBA1A (CORUM) [PMID 12777385]; TUBB1 (CORUM) [PMID 12777385]; TUFM (CORUM) [PMID 12777385]; U2AF1 (CORUM) [PMID 12777385]; U2AF2 (CORUM) [PMID 12777385]; UBA52 (IntAct/CORUM) [PMID 14681386, 14681455, 25901680, 26684695, 30075139, 34081545 and 1 more]; YBX1 (CORUM) [PMID 12777385].